# PIP2(16:0/18:2(9Z,12Z))

Organism: Homo sapiens
Source: Harmonizome dataset HMDB Metabolites of Enzymes
Set type: metabolite
Association: protein-metabolite associations by manual literature curation
Measurement: association by literature curation

Genes (80):
PIGW, PLCB4, ATP8B4, PTEN, PLTP, PREX1, PITPNM2, PITPNC1, ATP8B1, PIGQ, ATP9A, ATP10D, PIGX, ASAP1, ATP11B, PLSCR3, PIGT, PIP4P1, ATP8B2, PLCH1, PIGU, PIGZ, PLCD3, PLCB1, PIGM,
PIGL, PIGN, ATP8A2, PIK3CG, PIGY, ACAP1, ATP8A1, PIGC, PLCD4, PITPNB, PLCZ1, PLCG2, ATP11C, PLSCR1, PLSCR5, PLEKHA8, PLCB3, PIGO, ATP8B3, PIK3CA, PISD, ATP10B, ATP11A, PIGF, CAVIN2,
PLCH2, PLSCR4, PTDSS2, PIGH, PITPNA, PTDSS1, PITPNM1, PIK3CD, PLCD1, INPP5D, PIGV, PIGG, PLA1A, PLCXD1, PLCE1, PLCXD2, PITPNM3, PIGA, PIP4P2, PLCB2, PIK3CB, PLCXD3, PLCG1, PIK3C3, ATP10A,
PIGB, PIGS, INPPL1, TPTE2, PLSCR2

Link: http://www.hmdb.ca/metabolites/HMDB10038
